Organism: Homo sapiens
Source: Harmonizome dataset GO Biological Process Annotations 2023
Set type: biological process
Association: gene-biological process associations from curated gene annotations
Measurement: association by literature curation

Genes (34):
TPPP2, ARHGAP40, PAK3, MAPRE3, TPPP3, HCLS1, PRUNE1, RASA1, FCHSD1, ARL2, PFN3, CAMSAP1, COTL1, MAP2, ABL1, CAMSAP3, HSP90AA1, ESAM, PFN2, PFN1, ABITRAM, ARHGAP28, MAPT, TPPP, HAX1,
CAMSAP2, ARHGAP18, TTBK1, PLEKHG2, FCHSD2, GBA2, LATS1, DAAM2, MEGF9

Gene set: regulation of protein polymerization
Any process that modulates the frequency, rate or extent of the process of creating protein polymers. (Gene Ontology, GO_0032271)
Link: http://amigo.geneontology.org/amigo/term/GO_0032271
